Disease: mitochondrial DNA depletion syndrome 3
Species: Drosophila melanogaster
Database: Alliance of Genome Resources disease annotations
Description: A mitochondrial DNA depletion syndrome that is characterized by onset in infancy of progressive liver failure and neurologic abnormalities, hypoglycemia, and increased lactate in body fluids, and has material basis in autosomal recessive inheritance of homozygous or compound heterozygous mutation in the deoxyguanosine kinase gene on chromosome 2p13.
Identifier: DOID:0080121
Synonyms: mitochondrial DNA depletion syndrome 3 (hepatocerebral type); mitochondrial DNA depletion syndrome 3, hepatocerebral; MTDPS3
Parent terms: is a autosomal recessive disease; is a mitochondrial DNA depletion syndrome; is a hepatic encephalopathy
Evidence codes: IEA electronic annotation

Associated genes (8):
- CG12355 (uncharacterized protein): implicated via orthology, IEA based on SYM1 (Sce)
- CG14777 (uncharacterized protein): implicated via orthology, IEA based on SYM1 (Sce)
- CG14778 (uncharacterized protein): implicated via orthology, IEA based on SYM1 (Sce)
- CG1662 (uncharacterized protein): implicated via orthology, IEA based on SYM1 (Sce)
- CG32262 (uncharacterized protein): implicated via orthology, IEA based on SYM1 (Sce)
- CG5906 (uncharacterized protein): implicated via orthology, IEA based on SYM1 (Sce)
- Mpv17 (Mitochondrial inner membrane protein MPV17): implicated via orthology, IEA based on Mpv17 (Mmu), SYM1 (Sce)
- plh (pasang lhamu): implicated via orthology, IEA based on SYM1 (Sce)
